Kassina cochranae: curated Gene Ontology annotations
Source: UniProt-GOA
Evidence codes: EXP inferred from experiment

extracellular region (cellular component, GO:0005576)
- E4Z7G0 (Kassorin-M): located in, EXP PMID:21040978
